COL6A5 (Homo sapiens): relations recorded in curated interaction databases

COL6A5 interacts with CYLD (BioGRID) [PMID 27591049]; TP53 (BioGRID) [PMID 32807901]; USP3 (BioGRID) [PMID 34930901].